DG(18:3(9Z,12Z,15Z)/20:3(8Z,11Z,14Z)/0:0)
Homo sapiens, Harmonizome dataset HMDB Metabolites of Enzymes

Link: http://www.hmdb.ca/metabolites/HMDB07314
Set type: metabolite
Association: protein-metabolite associations by manual literature curation
Measurement: association by literature curation

Genes (120):
- AGK (acylglycerol kinase)
- AKAP13 (A-kinase anchoring protein 13)
- ARAF (A-Raf proto-oncogene, serine/threonine kinase)
- ARHGAP29 (Rho GTPase activating protein 29)
- ARHGAP45 (Rho GTPase activating protein 45)
- ARHGEF2 (Rho/Rac guanine nucleotide exchange factor 2)
- ARHGEF28 (Rho guanine nucleotide exchange factor 28)
- AWAT1 (acyl-CoA wax alcohol acyltransferase 1)
- AWAT2 (acyl-CoA wax alcohol acyltransferase 2)
- BRAF (B-Raf proto-oncogene, serine/threonine kinase)
- CDC42BPA (CDC42 binding protein kinase alpha)
- CDC42BPB (CDC42 binding protein kinase beta)
- CDC42BPG (CDC42 binding protein kinase gamma)
- CDIPT (CDP-diacylglycerol--inositol 3-phosphatidyltransferase)
- CDS1 (CDP-diacylglycerol synthase 1)
- CDS2 (CDP-diacylglycerol synthase 2)
- CEL (carboxyl ester lipase)
- CHN1 (chimerin 1)
- CHN2 (chimerin 2)
- CHPT1 (choline phosphotransferase 1)
- CIT (citron rho-interacting serine/threonine kinase)
- DAGLA (diacylglycerol lipase alpha)
- DAGLB (diacylglycerol lipase beta)
- DEF8 (differentially expressed in FDCP 8 homolog)
- DGAT1 (diacylglycerol O-acyltransferase 1)
- DGAT2 (diacylglycerol O-acyltransferase 2)
- DGAT2L6 (diacylglycerol O-acyltransferase 2 like 6)
- DGKA (diacylglycerol kinase alpha)
- DGKB (diacylglycerol kinase beta)
- DGKD (diacylglycerol kinase delta)
- DGKE (diacylglycerol kinase epsilon)
- DGKG (diacylglycerol kinase gamma)
- DGKH (diacylglycerol kinase eta)
- DGKI (diacylglycerol kinase iota)
- DGKK (diacylglycerol kinase kappa)
- DGKQ (diacylglycerol kinase theta)
- DGKZ (diacylglycerol kinase zeta)
- GAL3ST1 (galactose-3-O-sulfotransferase 1)
- GMIP (GEM interacting protein)
- KSR1 (kinase suppressor of ras 1)
- KSR2 (kinase suppressor of ras 2)
- LIPC (lipase C, hepatic type)
- LIPE (lipase E, hormone sensitive type)
- LIPF (lipase F, gastric type)
- LIPG (lipase G, endothelial type)
- LPL (lipoprotein lipase)
- MOGAT1 (monoacylglycerol O-acyltransferase 1)
- MOGAT2 (monoacylglycerol O-acyltransferase 2)
- MOGAT3 (monoacylglycerol O-acyltransferase 3)
- MYO9A (myosin IXA)
- MYO9B (myosin IXB)
- PCYT1A (phosphate cytidylyltransferase 1A, choline)
- PDZD8 (PDZ domain containing 8)
- PGS1 (phosphatidylglycerophosphate synthase 1)
- PITPNM1 (phosphatidylinositol transfer protein membrane associated 1)
- PLCB1 (phospholipase C beta 1)
- PLCB2 (phospholipase C beta 2)
- PLCB3 (phospholipase C beta 3)
- PLCB4 (phospholipase C beta 4)
- PLCD1 (phospholipase C delta 1)
- PLCD3 (phospholipase C delta 3)
- PLCD4 (phospholipase C delta 4)
- PLCE1 (phospholipase C epsilon 1)
- PLCG1 (phospholipase C gamma 1)
- PLCG2 (phospholipase C gamma 2)
- PLCH1 (phospholipase C eta 1)
- PLCH2 (phospholipase C eta 2)
- PLCZ1 (phospholipase C zeta 1)
- PLEKHM1 (pleckstrin homology and RUN domain containing M1)
- PLEKHM1P1 (pleckstrin homology and RUN domain containing M1 pseudogene 1)
- PLEKHM3 (pleckstrin homology domain containing M3)
- PLPP1 (phospholipid phosphatase 1)
- PLPP2 (phospholipid phosphatase 2)
- PLPP3 (phospholipid phosphatase 3)
- PNLIP (pancreatic lipase)
- PNLIPRP1 (pancreatic lipase related protein 1)
- PNLIPRP2 (pancreatic lipase related protein 2 (gene/pseudogene))
- PNLIPRP3 (pancreatic lipase related protein 3)
- PNPLA2 (patatin like domain 2, triacylglycerol lipase)
- PNPLA3 (patatin like domain 3, 1-acylglycerol-3-phosphate O-acyltransferase)
- PNPLA4 (patatin like domain 4, phospholipase and triacylglycerol lipase)
- PRKCA (protein kinase C alpha)
- PRKCB (protein kinase C beta)
- PRKCD (protein kinase C delta)
- PRKCE (protein kinase C epsilon)
- PRKCG (protein kinase C gamma)
- PRKCH (protein kinase C eta)
- PRKCI (protein kinase C iota)
- PRKCQ (protein kinase C theta)
- PRKCZ (protein kinase C zeta)
- PRKD1 (protein kinase D1)
- PRKD2 (protein kinase D2)
- PRKD3 (protein kinase D3)
- RACGAP1 (Rac GTPase activating protein 1)
- RAF1 (Raf-1 proto-oncogene, serine/threonine kinase)
- RAPGEF2 (Rap guanine nucleotide exchange factor 2)
- RASGRP1 (RAS guanyl releasing protein 1)
- RASGRP2 (RAS guanyl releasing protein 2)
- RASGRP3 (RAS guanyl releasing protein 3)
- RASGRP4 (RAS guanyl releasing protein 4)
- RASSF1 (Ras association domain family member 1)
- RASSF5 (Ras association domain family member 5)
- ROCK1 (Rho associated coiled-coil containing protein kinase 1)
- ROCK2 (Rho associated coiled-coil containing protein kinase 2)
- SGMS1 (sphingomyelin synthase 1)
- SGMS2 (sphingomyelin synthase 2)
- SNTG1 (syntrophin gamma 1)
- STAC (SH3 and cysteine rich domain)
- STAC2 (SH3 and cysteine rich domain 2)
- STAC3 (SH3 and cysteine rich domain 3)
- TNS2 (tensin 2)
- TRPC3 (transient receptor potential cation channel subfamily C member 3)
- TRPC6 (transient receptor potential cation channel subfamily C member 6)
- TRPC7 (transient receptor potential cation channel subfamily C member 7)
- UNC13A (unc-13 homolog A)
- UNC13B (unc-13 homolog B)
- UNC13C (unc-13 homolog C)
- VAV1 (vav guanine nucleotide exchange factor 1)
- VAV2 (vav guanine nucleotide exchange factor 2)
- VAV3 (vav guanine nucleotide exchange factor 3)
